# leukemia inhibitory factor receptor binding

Organism: Xenopus laevis
Source: Gene Ontology annotations
Aspect: molecular function
Evidence codes: IEA electronic annotation

Binding to an leukemia inhibitory factor receptor.

Genes annotated directly (1):
- lif.L (LIF, interleukin 6 family cytokine L homeolog): enables, IEA

Identifier: GO:0005146
Parent terms: is a cytokine receptor binding
